microRNA set: positive regulation of protein localization to plasma membrane
Species: Homo sapiens
Database: miEAA, miRPathDB GO Biological process mature

microRNAs (17):
- hsa-miR-125a-5p
- hsa-miR-126-3p
- hsa-miR-128-1-5p
- hsa-miR-128-3p
- hsa-miR-133b
- hsa-miR-143-3p
- hsa-miR-184
- hsa-miR-186-5p
- hsa-miR-205-5p
- hsa-miR-21-5p
- hsa-miR-27a-5p
- hsa-miR-29b-3p
- hsa-miR-3191-5p
- hsa-miR-34a-5p
- hsa-miR-376c-3p
- hsa-miR-605-3p
- hsa-miR-618
